Organism: Drosophila melanogaster
Source: Gene Ontology annotations
Aspect: molecular function
Evidence codes: IBA biological aspect of ancestor; IEA electronic annotation; IKR key residues; ISS sequence or structural similarity

Genes annotated directly (1):
- CG8036 (uncharacterized protein): enables, IEA; ISS; IBA

Shown not to apply (1):
- CG5103 (uncharacterized protein): enables, IKR PMID:39975507

GO term: transketolase activity
Catalysis of the reversible transfer of a 2-carbon ketol group (CH2OH-CO-) from a ketose phosphate donor to an aldose phosphate acceptor.
Identifier: GO:0004802
Parent terms: is a transketolase or transaldolase activity
